InterPro Predicted Protein Domain Annotations
Organism: Homo sapiens
Source: Harmonizome
Protein domains predicted for gene products based on sequence similarity to known domain signatures

## 2-oxo acid dehydrogenase, lipoyl-binding site
Genes: DBT, DLAT, DLST, GCSH, PDHX

## Sodium/sulphate symporter
Genes: SLC13A1, SLC13A2, SLC13A3, SLC13A4, SLC13A5

## DNA polymerase III, clamp loader complex, gamma/delta/delta subunit, C-terminal
Genes: RFC1, RFC2, RFC3, RFC4, RFC5, WRNIP1

## Transient receptor ion channel domain
Genes: TRPC1, TRPC3, TRPC4, TRPC5, TRPC6, TRPC7

## APOBEC-like, C-terminal
Genes: APOBEC2, APOBEC3A_B, APOBEC3B, APOBEC3C, APOBEC3H

## SWIB/MDM2 domain
Genes: EIF2D, MDM2, MDM4, SMARCD1, SMARCD2, SMARCD3

## Glycoprotein hormone receptor family
Genes: FSHR, LGR4, LGR5, LGR6, LHCGR, TSHR

## Sodium bicarbonate cotransporter
Genes: SLC4A10, SLC4A4, SLC4A5, SLC4A8, SLC4A9

## BRK domain
Genes: CHD6, CHD7, CHD8, CHD9, SMARCA2, SMARCA4

## Myb/SANT-like DNA-binding domain
Genes: FSBP, MSANTD3, MSANTD4, MYPOP, NAIF1, TSNARE1

## UDP/CMP-sugar transporter
Genes: SLC35A1, SLC35A2, SLC35A3, SLC35A4, SLC35A5

